MX-1
Homo sapiens, Harmonizome dataset Klijn et al., Nat. Biotechnol., 2015 Cell Line Gene Expression Profiles

Human breast carcinoma cell line; established in vitro from the primary infiltrating duct carcinoma of a 40 year-old caucasian female. (BRENDA Tissue and Enzyme Source Ontology, BTO_0004179)

Set type: cell line
Association: gene-cell line associations by differential expression of gene across cell lines
Measurement: gene expression by RNA-seq

High expression (1067):
RAD51B, NDRG2, SLIRP-OT1, NLRP9, GTF2A1, TFCP2L1, FMR1-AS1, LOC731605, WWP2, IQGAP3, SNX12, SECTM1, TINCR, MT-ATP8, HMGN2, LOC100289511, ZNF554, EIF3C, PAPSS1, TOM1, RBM25, HMGXB4, TP53BP2, SFT2D2, VCF1,
FAM120B, ETV3, BOC, IFT38, GTF3C5, MIR658, MT-ATP6, PITPNB, USP1, CCDC82, SLC25A5-AS1, C18ORF21, SULT1A3, RBM34, ACAD9, CLMN, WASHC2A, FAM120C, ARHGEF37, POLDIP3, MED23, STAC2, MAP3K6, SREK1, DHX38,
HNRNPH2, BRMS1L, DOCK7, RPF1, RALGAPA1, TEN1, FHIP1A, CASKIN2, PHF20L1, TEN1-CDK3, DAAM1, CIRBP, ARHGEF9, RPL36A-HNRNPH2, NEMF, SMARCA5-AS1, MPHOSPH8, ZBTB33, LOC100287049, CHD3, ANKRD36BP1, ABHD17A, RAB11B-AS1, LOC100129518, RPL10,
MAML2, PSMC1, INCA1, NRDE2, MYO5B, SRRM1, SCARNA17, PICK1, MORF4L2-AS1, TMPRSS5, TRIP11, PIAS2, WASHC2C, ADGRG2, APBA1, LINC01278, STAU1, DDX24, ARMCX3-AS1, SMC1A, ZNF252P-AS1, LOC100287944, LOC100133039, OCLN, LGALS8-AS1,
FAIM, SNRPGP15, MYH3, ZNF436, TTYH1, SNORD84, MIR3917, MTHFD1, PSME4, DESI2, NIPAL3, CENPT, MTMR2, LSM12, CNTROB, MIR4741, TRPS1, VGLL4, STIM1, RAD21-AS1, HNRNPM, CCDC14, SRSF3, CRLF1, DYNC1LI1,
UPRT, ASH1L-AS1, ZNF57, NR2C2AP, RPA1, PNN, HDAC11, YJU2B, TULP4, MALAT1, COPA, PTK2, EXO1, BRWD3, LOC100505666, CRHR1, KPNA2, CDKL5, ZHX1, PHLPP1, GPHN, NRBP2, RBM39, ZNF7, BAG5,
PSPC1, THUMPD1, PSMD12, SUPT16H, TPT1-AS1, HACD2, ARMCX6, SLC44A2, FAHD2A, DIRAS1, MIR3614, ATAD2, MINDY4, FAM111B, DIDO1, ZHX1-C8orf76, RO60, RPS6KA5, NOP9, DCST1, MALINC1, TSNAXIP1, MOK, ZNF707, ZNF250,
ZC3H4, MRAS, KDM5C, LOC100294341, LOC728323, KLHL13, HR, SHC4, SETMAR, ARL17A, LOC646471, ARK2N, ATXN3, DNAJC27, H4C5, MIR4687, DDX42, U2AF1, TPM3, LAPTM4A, EXOC5, SSX2IP, CDKAL1, KIFC2, G3BP1,
CCDC9, SAP30BP, SYNM, ADGRG4, MIR1181, SMIM5, METTL13, LOC400099, LIMK2, NFIB, BROX, INMT-MINDY4, COL9A3, STON1-GTF2A1L, UBR5, PRPF39, ZNF512B, DDX46, ASAP3, ACOX1, CEP57, SMAD7, TMLHE, DDX5, DTNB,
ARID4B, MIR4461, NPR3, ZNF16, CYB5R2, MIR639, LOC100506321, SH3PXD2B, MIR4707, SNORA14B, TRIM26, SF3A2, GNG13, PLEKHG1, HSD11B1L, ZNF641, SH3RF1, TUT7, GCNT1, CDC42EP4, GNA11, RASD2, DCTN1, FRMD3, VPS4B,
ALDH6A1, CYTH2, FOXC1, ZBED3, ZNF436-AS1, SRSF5, MAP3K4, MICU2, UQCRFS1, TCF7L1, VAPB, METTL6, ZMYND15, MARCHF3, GATAD2B, GAR1, HSD17B12, ANKRD31, FAM168A, STK38L, CDK5RAP3, MIR5047, NFE2L1, QRICH2, BCL2L2,
ZMYM2, SF3B3, PALS1, TMPO-AS1, ICAM5, AFG2A, ZNF654, CDC42EP1, LOC100131373, STK11IP, TRIM2, CCDC157, UBC, FBF1, NUP210L, PLCH1, DDX3X, ZDHHC13, CEACAM1, SLC6A9, PLA2G6, MORF4L2, CFAP44, EXD2, TAF2,
ACIN1, AP5M1, KPTN, ARHGEF19, PCTP, ZNHIT6, CSE1L, H4C8, STON1, MT-ND4L, THOC2, OXR1, TCEAL4, MIR4442, LOC100505771, ESS2, ERF, PPFIBP2, CC2D2B, DCTN4, BAZ1A, ATXN1L, PUM1, SNORA29, RANBP3,
ZNF407, ANKRD19P, CCNY, NFIX, MTMR11, MT-TR, SLC16A13, PPP1R13B, GNG5, UBR7, BRD4, APP, CENPF, EHF, VDAC2, TIAM2, BRWD1, CPAP, RAD21, DHX36, ARF6, ZFP1, HEBP2, OGFR, GAN,
AP1G2, ASH1L, HMGN1, USP8, SPC24, NECTIN4, ARID5B, ZSWIM4, MARK2, ANP32E, ZDHHC18, LMCD1, HNRNPU, GGA3, SCARNA9, FPGT-TNNI3K, RGS2, MIER1, C22orf46P, ASAH2B, RSRC2, FAM161B, ARHGAP27P1, CP, TARDBP,
YTHDC1, PEX13, HMGB3, POMK, DYNLT2, ZNF367, DEDD, CC2D1A, AIF1L, JRKL, CCS, NOTCH1, LOC732360, WWOX, CASP8AP2, RAD54L2, PYGO2, RELCH, ADAMTS4, STAG2, PAX6, OAT, WTAP, MECP2, NPIPA1,
ANO8, RAB3GAP2, CTIF, BARD1, IBA57, STARD7, BMAL1, FBXO3, TMEM79, ATRX, TDG, ZNF623, DLG4, TBCK, ARHGEF2, IPMK, FOXO4, GLS, RCAN3, PPP4R3A, RSF1, NIM1K, TBC1D1, PDXDC2P, GPATCH2,
LOC143666, L2HGDH, DCST2, PGRMC1, PRR19, CEP128, E2F2, LOC100506544, ARL13B, MTSS2, GOLGB1, CDK3, MATCAP2, RAB2B, ZSWIM9, EPHB3, MTR, NFIC, PAN3-AS1, PMF1-BGLAP, BRCC3, NXF1, RASGRP1, GABBR1, PPIG,
ARID1B, SMC6, ZFP91-CNTF, VPS13D, PRMT2, DCTN1-AS1, CDK19, ENPP1, CCHCR1, AMD1, ELF2, MED7, MIER2, TPGS1, ZNF555, NARS1, NDEL1, ABI1, MOCS3, PIK3C3, TOMM40L, ATXN7, KCTD9, TFAP2C, ZNF397,
PHGDH, RHPN1, ARFRP1, MT-ND6, HNRNPA1, BDP1, WDR7, EXOSC4, ARL5B, YLPM1, HMGB1, DHFR, FZR1, MYO6, NCBP3, RPL36AL, AMH, SFI1, RRP7A, LSM14B, FOXRED2, ZNF112, HELZ, CEP97, SUGP1,
MCUB, FRYL, TFRC, ADAT3, ZNF496, LOC100652972, LOC145694, RTKN2, ROGDI, TRIP10, RRM1, VPS4A, DLG5-AS1, DGCR8, PRP4K, ZNF24, PCNT, LYSMD1, MT-TT, ENY2, SLC25A44, ZBTB43, TCP1, HTATSF1, ZCCHC2,
MFGE8, HERC6, PPIL4, CTDP1, EMC2, ARLN, RECQL5, LMNB2, GLI4, PCYT1A, TOX4, CLIC4, ALOX12B, SNHG10, CBX1, CPSF1, TAF1D, ZNF77, ACSL1, S100A1, POLD3, RBM12, UBAP2L, CNOT10, SPECC1L,
ZC3H14, ISY1-RAB43, CCNE2, RLIM, COG4, ZNF33A, CSAD, PIP5K1A, MIR4321, ZC3H3, CXXC1, BUB3, RIN3, MIR1281, EFNA3, COL5A3, HMGN5, RAB43, SORBS1, NAA50, H3-3B, SP2, RIBC1, DGAT2, HES1,
ZFTA, HMG20B, PRKAA1, CYB5D1, KLHDC1, PRPF6, LRRC14, SGSM2, SKA3, FRMD4B, HIRIP3, ATE1OSP, NBDY, ZDHHC20, SELENBP1, MRPL57, SRSF4, AP1G1, KAT7, PPP1R8, BCL6, TNC, ATP6V1B1, SECISBP2L, MIR423,
ZMYM5, LARP7, HECA, PADI2, PRPSAP1, FARP1, HSP90AA4P, KIF11, C8orf82, ATG14, TCEA2, ARID4A, CEP70, LIAT1, TCF19, GFOD2, PPM1A, DHX8, SNORA56, IFITM3, WDR20, LOC642846, GCSH, ZBTB47, MBIP,
HNRNPH1, RAB3D, SPTAN1, CACTIN, GARIN5A, SPRING1, TBX19, TMEM254-AS1, AKAP1, KLF5, MIR3610, ARHGAP21, STPG3, BCL2L2-PABPN1, OLFM2, SCUBE3, WBP4, MPC1, TET2, PUF60, MINK1, IGSF9, RNF8, HECTD1, ZNF184,
CENPW, GON4L, ARFGEF2, SLC43A2, SMARCD2, CCNP, JMJD6, PDE5A, ABCD1, PPP2R5E, SNHG16, MAP4K5, LOC100130027, TUBA8, PARP2, MTMR6, MPHOSPH6, OBSL1, THRAP3, CDC42BPG, DDIT4, LMNTD2, PLEKHG4B, SAFB, ZNF326,
SOX9, CHAF1B, RNF146, SLC30A4, GLTPD2, STK38, WDR48, OTUD6B, MBD1, MIA-RAB4B, CPNE3, MBNL1-AS1, POU5F1, LINC01547, HK2, MFAP3, PYROXD2, BBS7, RBBP6, PDCD6IP, USP21, LOC100288123, SESN3, OXTR, OSBPL2,
PITPNM3, OPHN1, ZNF121, ZBTB21, YY1AP1, TULP3, BTBD3, COL11A2, FAM76B, ZSWIM8-AS1, CCDC47, RBM22, PTPRK, PIGN, PHACTR4, CCNK, GGA1, PPP4R3B, ANKRD54, SRSF11, NDRG1, ZNF672, IFT88, DERL1, TNFRSF11A,
ZFP62, OSR2, CHAF1A, RBSN, MTF1, CIDEB, FTSJ3, DNAH2, PPARGC1B, FMR1, H2BC17, RPS15, DBR1, LOC391322, ZNF271P, ANKRD36B, SPPL2B, PATL1, TXLNA, PATJ, GPSM2, H2AC15, HDAC5, CHST3, CGGBP1,
RUNX1, VANGL2, ZXDB, CNOT8, ASB16, YWHAE, RBM14-RBM4, C1GALT1, TMEM185A, TMEM170A, SYNE2, SNORD25, CCNL1, KCTD17, CA9, MT-ND5, TACC2, HOXA-AS3, NEDD4L, KIF27, RORA, RANBP10, ZNF740, NNT-AS1, P2RY11,
CHURC1, NIT1, CKS1B, EIF3D, UBQLN4, MBD2, ARHGAP39, SNORA59A, CALD1, NELFCD, CHURC1-FNTB, GLIPR2, TRAPPC5, PMF1, ZNF670-ZNF695, PRPF8, BBOF1, SIPA1L1, ZNF205-AS1, ZNF557, EPB41L2, FBXO32, DNAAF2, NIPAL1, MTBP,
MED12, ISCA1, AARS1, PLEKHG3, DIAPH2, ATG2B, METTL14, ZFP90, MSH6, DPYSL2, TCF20, IER3IP1, PTPA, FAM76A, COPZ2, GIGYF2, KATNA1, CKAP5, H2BC8, TADA1, SERGEF, RBM14, KDM6A, CENPN, CCAR1,
CNOT12, HAPLN3, HIP1R, EXOC7, SMAD2, H2AC17, BTBD9, RNF103-CHMP3, ADAR, CDR2L, STX12, SGF29, POLR2A, TOP1MT, MAPRE2, MIR3655, DDX27, RDH11, DYM, CDK16, MIR4453, RAVER2, C3orf38, PRCC, SESTD1,
RTL8A, THBS3, CSTF1, TIAM1, MCM5, ACOT2, DNAJB12, FNDC3B, PRPF3, MIR555, CNKSR3, INTS12, IRF2BPL, DTWD1, APOOL, VAMP7, SMAD4, FHIP1B, LUC7L3, STPG3-AS1, LOC284023, DEPDC5, OTUD7B, FRA10AC1, MT-TI,
SMG5, CHMP3, TUG1, ATL3, APEX1, TNRC6B, LOC100127974, ZNF75D, MYH14, ZNF532, CAMTA2, DAPK2, ZFAT, LAG3, EIF2S1, CLSPN, DHTKD1, RNF39, PHLPP2, JOSD1, SNORA32, SAYSD1, RPL17-C18orf32, TNPO2, PJA1,
ZNF23, PRPF38B, GPATCH2L, WNK4, PIAS4, MT-TQ, ZNF664-FAM101A, ZHX2, DHX15, SPATA13, RTF2, SKA1, ERCC6, STX16-NPEPL1, ZNF449, TMEM59L, KIAA0586, ZNF638, ZSWIM8, UNK, KBTBD7, MCF2L2, MACROH2A2, LCP1, VCF2,
OAZ3, ST6GALNAC2, MAN1A2, DYRK4, CA11, ZBTB20, MSN, MTMR12, HOMEZ, NONO, EVI5L, USP16, EPRS1, KRI1, SEL1L, FRG1, THOC6, ITGA9, WHRN, TTLL5, MACO1, FBXL22, ARIH2OS, LOC100506985, LOC730183,
ZC3H18, F11R, ZNF148, EML5, BRK1, ZNF791, DHFR2, MTCP1, TLE2, FNTB, SYTL4, ZNF564, CLK2, SAP30L, PSMG1, ITIH4, MARCHF5, TRMU, AQP1, HOOK3, MIR3651, SERHL, SMARCA5, DHRS4, CIRBP-AS1,
API5, PRKAR1A, IRF9, ABCA5, TMT1A, BPNT1, LAGE3, ATF6, ZNF443, PPP1R3D, PRRC2C, DYNC2H1, TMEM217, KHNYN, BICD1, DDX6, SSBP3, EIF4ENIF1, DHDH, NHSL1-AS1, H2AC13, TOP6BL, SLAIN2, SLC9A6, TSTD1,
MIR210HG, MIR2110, CARMIL1, CHAD, TMEM102, CCNG2, INTS7, PSMB1, MT-TL2, DNMT1, ARFGAP3, JRK, ZNF362, UBQLN2, PRORP, HUWE1, FN3KRP, SYNJ2, SMG6, MARF1, LOC692247, H2AC12, USF1, CDC73, CLTRN,
ZBTB1, FLJ13224, HCN3, ZNF692, RBFOX2, CALM2, NAA30, NOP53, PGK1, TRIM46, ARB2A, PMP22, PIGM, RAPSN, POGK, CBY1, METTL16, ERCC6L2-AS1, DHRS3, CD24, CGN, RBM12B-AS1, ADSS2, SPON2, DPH3P1,
TMEM145, PABPN1, TSNARE1, ATF3, PPP1R3E, LGALS8, ZNF517, MYSM1, DKC1, TMEM94, SNORA84, RHBDL2, DTL, CRK, GTF2I, RILPL1, HDAC4

Low expression (528):
NBR1, ISCU, MIR4647, NDUFAF7, MALSU1, TOMM7, GPRASP1, TMEM230, ECI1, FKBP1A, RACK1, CIDEC, SPDYA, SYS1, BAIAP3, NUDT16, CRLS1, SIL1, PSMF1, VAPA, PTEN, ACOT8, DGUOK, COPZ1, FNDC3A,
TMEM14B, PNPO, PIGT, TM7SF3, CEBPZOS, DSTNP2, SNAPC5, ARMCX5, RPP30, TRMT61B, MIR4700, TOMM34, TTC12, NDUFV2, POLR2J, POLR1F, SNX21, PLTP, PRDX3, CCNYL1, GLB1L, RPN2, HSD17B7, UTP20, PDE6G,
DIABLO, HSD17B11, TMEM11, CDK17, DYNLT4, NLRC4, MRNIP, TMEM81, RPRD1B, MPV17, PCIF1, IFT52, YWHAB, TUSC2, EBPL, STK4, MTX2, ZSCAN12, SRSF9, MIR4775, DNTTIP1, SMIM20, SDCBP2-AS1, PACRGL, ANP32CP,
TRIM52-AS1, MRPS26, SIRPB2, ADISSP, GAS5-AS1, BMP6, MAK, SLC38A5, ACP5, BRI3, CZIB, KIAA2013, LDAH, RUMY1, PIH1D2, TTI1, PPCDC, LOC100129034, TRIM8, LINC00174, RPL23A, SLC30A6, MXD3, KLHL12, CYB5R5,
DUS4L, USP14, DFFB, CTNNBL1, SETD9, LOC283693, TP53TG5, TAF10, MRAP, ERVK3-1, SLC35H1, MYL6B, SPDYE3, SNHG17, POLR2J3, CLPTM1L, NUP42, AKR7A3, NRAS, COPRS, ZC3HC1, SNHG11, SLC25A13, BTNL9, SLC39A5,
SNORD4B, HDAC3, LRRC23, MIR4723, CCNDBP1, SLC5A4, TMEM219, PRELID1, BRCA1, CHCHD2, ZSCAN5B, MINPP1, GTF2IRD1P1, RHEB, MIR3656, ZSWIM3, B4GALT7, CTSA, MYG1, EEF1E1, ZCCHC3, TXNDC12, ALG3, DLEU1, MAPKAPK5,
TMEM14C, SELENOH, PXMP4, ANKAR, LOC648987, FAM131A, COMMD6, CATIP, AAMP, GPN1, SLC18A2, FLJ37201, METTL21A, PPIH, UBA6-DT, MGST2, SNORD81, ATRAID, DCAF16, PFDN5, NIF3L1, AKR7L, CXXC5, PRR13, RBCK1,
OST4, UXT, TMEM248, USP22, GLUD1, PLPP5, MRPL45, ITPA, DENND5B, SPAG16, LETMD1, C15orf40, PSTPIP1, LYRM4, TMEM106B, COXFA4, TXNDC5, BLOC1S4, TEX56P, EFCAB13, CSNK2A3, HEXA, RPL13P5, ERN2, RAPGEFL1,
DHX35, SMUG1, MAP2K1, AMACR, TMEM223, TAS2R5, IDI2, PYCR2, RIOX2, MIR4721, CEP76, ARL4A, CNOT11, STK16, LOC100506302, CLN5, MIR573, YY2, GNPAT, MIR4712, ECI2, MIR1226, SLC66A1, BLOC1S5-TXNDC5, SHLD1,
RALGAPB, NDUFAF8, LOC100507564, ATP5ME, SRXN1, PRKAR2A-AS1, HLA-J, MIR1825, UBE2J2, TAS2R19, ADPGK, ZNF543, C1QTNF3-AMACR, PSMA5, GRIK1, GEMIN6, SIPA1, NAPG, PDE4C, TSR3, UTP14C, SDF2, MESD, SERINC3, TRMT112,
APPL2, GATB, DENND4C, SEMA4B, PDIA3P1, LOC100129215, LIPT1, VIL1, MSANTD4, ACTR5, TRIM38, SPATA31H1, COX7A2L, LAMTOR4, PPP1R35, PSMG2, SGK2, ANAPC5, SP140, HVCN1, OSER1-DT, SNORD96A, EPM2AIP1, DNAJC25-GNG10, CABP7,
PPP4R1, FHOD1, CYP3A5, BUD23, RUMY4, NUDT15, SLC25A18, TMEM128, PEX10, IRF7, ZNF814, TPK1, UQCC5, SLC2A5, MKNK1-AS1, PLK3, SRP14-DT, MFSD2A, ABCG5, STK17A, ZNG1B, UBOX5-AS1, NPAS1, SNORA27, CIMIP2A,
GPKOW, ETV1, POLDIP2, AKIP1, PABPC4, TTPAL, HPCAL1, LINC01023, SWI5, SRA1, EIPR1, PLAC8L1, RDH5, LAT2, ISOC2, SRRM3, KIF17, FASTKD5, MRM1, LCORL, TBL2, LLPH, OSER1, PATL2, GNG10,
POP5, NUDT2, BZW2, CRYBG3, SPCS1, METTL2A, RSPH4A, MIR1282, TRPV1, GATAD1, MYL12B, CEBPZ, TKT, GET4, CEP112, ZIC2, CTNNA1, LOC100508782, GREB1, LAMTOR1, LOC148709, IVD, AKIRIN1, TRIT1, GPER1,
CHKA, ESYT2, MYCBP2, CTSC, METAP1D, LOC100506746, ACSM3, DNAAF5, ERGIC1, TXK, THAP6, IL20RB, RER1, ATG12, ZNF281, MECOM, POLR2C, TRAPPC4, ERAL1, IFT20, NFKBIE, STIM2, PCID2, TRPV2, SLC60A2,
PRKAB1, UBIAD1, EID3, KLHL7, NDUFS6, ACADS, HADHB, KPNA3, PRORSD1P, LOC644794, ZSCAN5A, CCDC126, L3MBTL1, AAGAB, MLH1, EYS, LOC644762, ARPC1B, MIR106B, RNMT, GOLPH3L, GNB2, VOPP1, IDH3B, CYCS,
ZMAT2, RARA, ATP5MC2, NEURL2, SLC25A3, NDRG3, STARD3, CCDC24, LOC100505716, RASA3, PIGF, PHTF1, EXTL2, MRM2, ATP6V1C2, LOC100506325, LIMK1, CDAN1, MKNK1, PTPN2, ZNF587, TMEM120B, KLRG1, MED28, LINC00957,
C1QTNF12, DYNLL1, RCBTB1, CENPA, METTL5, SKIC8, SELENOP, FTL, PTCD1, TTC41P, LOC100507033, UNC50, RILP, PPCS, NUDT13, ARL6IP4, PRDM4, VPS16, REP15, PEX12, MRPS11, SFXN4, APRT, BLCAP, IMP3,
ZNF787, TLDC2, ATAD1, MIR4742, DLGAP1-AS1, BAG2, UQCRQ, KTN1-AS1, RHCE, PARL, LSM10, MROH7-TTC4, NDUFA3, ZPR1, SNHG9, THADA, CPED1, B4GALT2, MCM8, OIP5, DNAJC25, STK4-DT, FLCN, FTSJ1, STAB2,
TOMM5, UBE2J1, OPN1SW, GNA12, TAS2R20, MRPL14, PHF14, DNAH6, SBSPON, DSN1, ITM2B, RNF7, STRADB, ZNF512, GATC, LOC148413, MRPS18B, FCHSD1, LINC01963, TMEM106A, LINC00641, ITGAX, ERLIN2, PA2G4P4, DPH5,
FLJ21408, IGF2BP3, TMEM150A, TMEM184A, CHST7, TYW5, SPAG5-AS1, HNRNPLL, ACP1, TMED5, RPA3, SAMHD1, ZNF426, ABITRAM, PTPRA, PALS2, AKAP19, PIF1, SLC61A1, FBXW8, PPP1R2B, TTC4, AURKAIP1, CEP192, VMA12,
POLR3K, NSFL1C, SLA2
